Organism: Homo sapiens
Source: Enrichr library DSigDB
Set type: genes related to a drug: targets, kinase assay hits, perturbation signatures and literature links
Resource: http://tanlab.ucdenver.edu/DSigDB/DSigDBv1.0/

Genes (17):
- CCL2 (C-C motif chemokine ligand 2)
- CXCL10 (C-X-C motif chemokine ligand 10)
- CYP1A2 (cytochrome P450 family 1 subfamily A member 2)
- CYP2C19 (cytochrome P450 family 2 subfamily C member 19)
- CYP2C9 (cytochrome P450 family 2 subfamily C member 9)
- CYP2D6 (cytochrome P450 family 2 subfamily D member 6 (gene/pseudogene))
- CYP3A4 (cytochrome P450 family 3 subfamily A member 4)
- DUSP1 (dual specificity phosphatase 1)
- FOS (Fos proto-oncogene, AP-1 transcription factor subunit)
- HLA-B (major histocompatibility complex, class I, B)
- HMOX1 (heme oxygenase 1)
- IFNB1 (interferon beta 1)
- MAPK14 (mitogen-activated protein kinase 14)
- MMP9 (matrix metallopeptidase 9)
- SLC22A7 (solute carrier family 22 member 7)
- STAT1 (signal transducer and activator of transcription 1)
- XDH (xanthine dehydrogenase)

Gene set: allopurinol CTD 00005353
